SN-38
Homo sapiens, Harmonizome dataset DGIdb Drug Targets 2026

A pyranoindolizinoquinoline that has formula C22H20N2O5. (Chemical Entities of Biological Interest Ontology, CHEBI_8988)

Link: https://dgidb.org/results?searchType=drug&searchTerms=SN-38
Set type: drug
Association: protein-drug associations by data aggregation and curation
Measurement: association by data aggregation

Genes (25):
CES2, UGT1A9, TOP1, HDAC11, UGT1A6, HDAC7, CES1, HDAC10, HDAC5, UGT1A8, HDAC4, UGT1A3, HDAC9, UGT1A10, HDAC8, HDAC2, UGT1A4, HDAC3, BCHE, HDAC1, HDAC6, SLCO1B1, ABCC2, ABCG2, TP53
